Organism: Mus musculus
Source: MSigDB 2026.2.Mm, GO biological process

Members (10):
Pkd2, Prkd1, Rgs2, Gpr27, F2, Grp, Bicd1, Chga, Nrxn1, Inpp5a

Gene set: GOBP_REGULATION_OF_PHOSPHOLIPASE_C_ACTIVATING_G_PROTEIN_COUPLED_RECEPTOR_SIGNALING_PATHWAY
regulation of phospholipase C-activating G protein-coupled receptor signaling pathway
Exact source: GO:1900736
